Myotis formosus: curated Gene Ontology annotations
Source: UniProt-GOA
Evidence codes: ISS sequence or structural similarity

mitochondrial inner membrane (cellular component, GO:0005743)
- MT-CYB (Cytochrome b): located in, ISS
